# synthesis

Organism: Homo sapiens
Source: Harmonizome dataset GeneRIF Biological Term Annotations
Set type: biological term
Association: gene-biological term associations from literature-supported statements describing functions of genes
Measurement: association by literature curation

The chemical reactions and pathways resulting in the formation of substances; typically the energy-requiring part of metabolism in which simpler substances are transformed into more complex ones. (Gene Ontology, GO_0009058)

Genes (1236):
ACBD3 FGF9 IFNB1 MIR141 IL1R1 SHMT1 PABPC1 DHX9 NOP56 POLG APOBEC3G COIL APOBEC3C MIR20A MYD88 MDM2 NKRF MICB EIF4EBP3 ELN IL11 DHRS4 PON1 HSP90B1 MET
POLD1 TNFSF13B TGFB1 QARS MAPK14 B3GNT1 IL2RA SLC1A5 CCL26 FOSL1 ALOX5 HNRNPC AANAT BDKRB1 CYP11A1 MECR B3GAT3 ARHGEF2 FASLG ABCA1 DCN IL17A ABCB1 CFI THBS1
CDK2 STYXL1 ST6GALNAC1 MUC5AC CLEC12A TH CSH2 MSTN EPRS1 HAMP RPS10 RB1 SUMO2 CTF1 WNT4 PLEKHA8 CDKN1A TLR9 TNFSF9 EPHX2 NUCLEOLIN LIF PDX1 UCP2 CPD
PMP22 BMP4 CR2 FAF2 KITLG RAB10 ATXN1 AP2M1 CERT1 STN1 CAMK2B FLCN EIF2AK2 DDAH1 MAD2L2 GCG TYR GADD45G GATA1 TNFRSF9 SRY BCR EIF4E NEWENTRY SLC2A4
DNAJB6 CYP7A1 BDKRB2 WNK1 TP53BP1 NFKB1 RELA MUC1 MAP2K1 ZNF469 WDR3 PCBP2 SLC7A6 PTEN IGLC2 TNC SELP IL16 ZFP36 PLAUR ASNS HMGCR IDH2 TOPBP1 KHDRBS1
CTBP1 PLAU LGALS1 GCLC PRKDC PTGIR PTGS2 TRPA1 FXN PELP1 RAC1 F11R TGFB1I1 EFNB1 SH2D2A MBTPS1 RAB5A HTT FBXO32 CCNA1 CRHR1 NR4A1 CCL11 CDK7 UBTF
NR0B2 NPC1L1 IL18 HAS1 MCM4 PRIMPOL HSD3B1 SIRT1 CHEK1 NLRP3 SLC25A10 PTS PIP5KL1 TNFAIP6 CSNK1G2 BCL2 CYP2C8 PDGFC MYOD1 IL21 NOS1 SKP2 PLIN3 IGF1R TLR3
PARP1 NXF1 PRKAA1 PTGDR UPF1 WRNIP1 XPO1 NMNAT1 OSM PCYT2 SCARB1 B3GAT1 TECR PLA2G5 PIK3CG HDAC1 POLR2B PARK7 NDUFA13 ASCL4 CERS6 ADAMTS5 ERCC1 B4GALT7 SLC5A5
CHEK2 BCL2L1 TTF1 USP33 TNFAIP3 MMP8 IGFBP4 CBFB NR5A1 SPINK1 MIR33A PRDX5 TRIM63 CD81 CLOCK MUC4 GSK3B ERBB3 FKRP INSR HEXIM1 EEF2 CDH1 SP1 LGALS3
THRB SLC1A3 LOXL1 CD40 STX6 IL32 CEBPA FAR2 PNPLA3 CHST4 RNF8 SMAD5 GCH1 SLC6A15 NUDT1 ST8SIA1 FASN GRK2 TP53 STAR PCSK9 CD274 KL UBE2V1 AZGP1
PDCD4 ICAM1 SUMO1 DHRS2 MTTP AATF SEPHS2 POLN JUNB CRH DBI F8 HSD11B1 FUT4 PTGER3 CMA1 FOSB IL10 STK11 SCD SNAPIN PARP10 NFU1 P2RY2 MAPK1
NUDT15 PLSCR1 MYCN SMARCB1 BMP2 TST GDNF CASP6 TPP1 IGFN1 ADK NFKBIA POLH APOA1 PLK1 CD3G MAPT ALDH7A1 FOS LPIN1 HSD3B2 TYRP1 EPB41 BRCA1 HBEGF
CCN2 IGFBP7 CDKN2A MTOR MIR494 CFLAR NDUFB6 SLC25A29 FGF19 CRYAB CDC6 PIK3CA HABP2 JAK2 BORA HSPB1 CD36 NIP7 DUOX2 CSGALNACT1 SAR1A DDC SLC30A9 SSUH2 NPM1
FLT1 IL24 TAC3 BLM GFM2 THBD VPS39 ARRB1 NRP1 E2F1 SLC11A2 CASP7 HSPG2 EIF5A SMAD3 PTPN1 LOC728931 VWF TRPM2 CD27 APC PTGER2 IGFBP3 VAC14 BRCA2
F3 IL13 SNCA HMGB1 PALB2 NCF4 EREG COL4A1 HNRNPA2B1 CHI3L1 CNR1 SLC6A14 PRKAB1 GRK7 EIF2AK1 ELANE WRN PRKAR1A PTCD3 AGT NAGPA RBP1 ANXA1 GH1 SLC38A2
SPHK1 FUT1 TGM2 FCER1A SAA@ GALNT8 FCN1 FGF23 AGTR2 IL12B GHRL CDH3 PI4KB STS SAMHD1 POMC HSPD1 TACO1 MAPK8 VASP FOLR1 ID1 MMP3 CCNT1 VIPR2
MGAT5B SFN TNFRSF4 KCNIP4 EIF2A BMAL1 MYC PARD6A IL12A CDC34 CYP2R1 APOC3 ADRB1 PPP1R3A SOST IGF2 POLD4 RAD18 VIP GJB4 PCSK2 SERPINA10 SREBF1 CD38 MTHFR
ORC2 IL23A DNAJC3 PRSS55 CYP19A1 FUT5 CCL3 PCIF1 XCL1 XBP1 HBB MMP1 VEGFA PTGES2 MMP14 CD58 EPHB3 TGFA EP300 HBG2 GJB3 SNORD71 AUH ADIPOR1 GAD2
CCND1 SPP1 CCL20 MIF CYP3A4 HSPA5 AKR1B1 HSPA1A FKBP8 PRKCA NEIL1 LARP6 CD40LG IL1B GCLM CLN3 GSN IL1RN ADRB3 AHSG ACLY DGAT2 ITGB4 CCL5 HNRNPA1P10
PTGER4 GPR143 COL5A1 IL2 PIK3C3 SNAPC2 RRM2B CD1D SLFN11 MCHR1 SLC2A3 ORC1 RIGI SMPD1 ATP5IF1 SCO1 ESR2 ADCYAP1R1 IKBKB RUVBL1 FAR1 PAEP PTGER1 ELOVL5 POLI
APP ADAMTS13 GLS2 BIRC5 SP100 CYP27B1 MCL1 SECISBP2 DCD B3GNT2 RNF2 HSF1 P4HA2 SERPINE1 UGT2B15 ATP5F1B COL2A1 PFKFB2 CCR2 AMD1 ADIPOQ AKR1B10 CANT1 ACSF3 HBG1
FDFT1 EDRF1 C1GALT1 EIF2AK4 EPO POFUT1 PROZ TMPRSS6 FST CYP2D6 NR3C2 NCOA4 INHBB INHBA ELOVL4 ITGB2 BMP7 HMGCS1 HBA2 COL1A1 DIO2 PRL SEC23A HPS3 IL6ST
NOS3 MGP SCX MIR130B ZCRB1 PSAP HSP90AA1 WARS1 DHX36 INSIG1 SPINT2 KISS1R NR5A2 PLPP3 HNF1A WNT5A EIF2S1 ABCC4 RPS6KA1 RPS6KB1 RETN PRKCE ALKBH8 TK2 BGLAP
SPDEF MIR106A SLBP ANG RN7SK ST8SIA2 TNFRSF11B KPNA2 ST8SIA4 SLC35D2 EEF2K TSPY1 MMP2 NGF NAMPT POLM EGFR ABCC5 SAR1B GLUL BAG1 CXCL10 MIR34C G3BP1 MAVS
CCNB1 MEF2C PRKCD MIR135B HCN4 EHMT2 FASTKD3 GEMIN2 NR1D1 VCP BIRC3 RXRA C5AR2 IL6 SELL CRY1 GPAM CDK1 EIF4A1 SLCO1B1 GPD1 CIDEC NRG1 ELOVL1 PTGDS
NOTCH1 PIGF RB1CC1 EXT1 HSD17B7 REV3L FGFR1 DHCR7 FAS CXCL12 CHD6 ELAVL1 CTC1 RRN3 NMD3 SMAD2 PDGFA NFATC1 MALT1 NCOR1 DVL3 SLC22A6 PCSK1 KMT5A CXCL8
CUBN ATR ATF4 NPPB SELENOH NBN KLLN PCNA PPARA TMEM86B IL3 PMEL UXS1 CAMP LIPG ITGAV SRD5A1 PHF6 KLF4 SOD1 UBIAD1 AP2B1 IL7 CDC20 APOBEC3F
EEF1A1 TEN1 ERBB2 IDH1 HAS3 SHBG IGF2R HAS2 EGF CTLA4 NTRK2 CHUK SLC27A1 PLAT HGF POLK PHB1 MICA PCLAF REV1 SLC35B3 POU2F1 APEX2 TNFSF10 FOXP3
COL1A2 TIMM23 KRAS MIR34A LIMK1 EIF3H ADORA2B MIRLET7C PWAR4 AR PI4KA PROS1 LPA CCND2 STAT6 PIGO CSF2 OTX2 MTNR1A PI3 LPCAT3 IFIH1 CPSF6 NTS HBA1
SLC44A4 TLR4 ASPNAT PRPF8 IGL SQLE CD24 CHRM1 RPS3 TNFRSF8 BTRC CRTC2 SGMS1 RPS6KA5 ENG FADS1 ARNT ABCC2 ADIPOR2 SMAD7 ADRA2A GDF15 PTAFR APOA5 APOH
AREG MRPS27 ADRA1B MCM7 NUP62 DTL SMN1 UBE2K IAPP PROCR RRM2 CAMK4 CERK UBE2B DSC1 GOLPH3 MME PRPS1 KISS1 CYP11B1 PPARGC1B IFNG IGFBP2 CCR1 TLE1
EEF1A2 VCAN CD70 SELENOW ADCYAP1 DUSP1 GPX4 PAH PLD2 MGAT5 IDO1 HDC PIP5K1A XYLT1 NPPC ODC1 NOX1 FGF2 FCGR2B PPARG SAA1 DEFA1 CYP17A1 BRS3 EIF2AK3
SLC5A7 SRR CYP27A1 POLR1A TP73 LRRC4 SLC45A2 PDGFRB MKNK1 NOX4 GP1BA ATM SULT1E1 POLR2A SOCS1 MDK MT-ATP8 WASF1 CDH2 IL15 NFE2L2 ACACA MITF PER1 TRIM5
CCL24 RIF1 AHR CD14 HK2 GATM SPRTN ATF6 TBC1D25 GJA1 EGLN1 MRTFA ITGA6 COL3A1 MIR29A UBE2C OSBP A4GALT SOX9 MCM3AP NADK2 ACACB TK1 F2RL1 SFTPB
ARG2 ATP5MJ IRS1 LEP SFTPC RUNX1 SLC18A2 CERS3 CLCN1 ETV6 DEGS1 GGT1 FKTN EPM2A AKT1 CXCL3 F2R HLA-G FTSJ3 CCL2 KLRK1 SMU1 POLE SEPSECS GLTP
CTSK TERT GAD1 FMR1 MAPK3 EIF4EBP1 APOB HSD17B1 TERC TNRC6C GJA8 MMP9 PCBP1 PTGDR2 TGFB2 MAPK11 HIF1A ACTA2 GREM1 ARHGEF5 PPARGC1A ALOX12 PTGS1 ERCC4 P4HA1
PLOD2 MFN2 ANGPT2 BECN1 KLB PIK3R3 FBXO22 TRIB3 ERVW-1 GTF2I GDF9 NMRAL1 RSAD2 SDC2 LEPR IFNE GABPA LRRK2 ALAD CYP2E1 PTK2 CCNE1 NTRK1 TGFB3 CD2
NFATC2 IL4 SDC3 SOD3 LMNB1 FUT7 PINK1 VCAM1 H2AX DDX39B TLR7 SLC2A9 DSEL SREBF2 DICER1 ISG15 LHCGR ADM2 IL9 KCNJ5 SMAD4 GPC1 NOS2 GCHFR BDNF
FN1 SRF BARD1 CASP3 SEC14L2 IRF7 EDNRB MX2 TNFRSF1A CHRM3 CFD MYOG HSF4 PTGES IRF3 ATXN3 PRTN3 CASP8 APLN TYMS GAS6 MUTYH MIR33B DEK RFX1
RHOA CYP24A1 TNFSF11 HSPE1 FADS2 RAD52 SLC6A8 POLD3 GNMT DCX SCO2 PIP5K1C HNF4A GFER SGPL1 PCSK5 DHCR24 MKI67 PRKAA2 FUT3 UTS2 MTR NUAK1 PPP1R15A SCAP
CERS1 CCNT2 CHD1L FCER2 GALNT13 SLC13A5 MX1 ESR1 IFNA1 TRPM1 RPS6 EIF3I ALOX15 ITGB3 TOP1 MT-ND4 DROSHA B4GALT2 PLA2G10 CP TTR SELE TLR8 RAD51 DMP1
TGFBR1 TIPIN POLQ GAB1 SYK SLC25A4 AGTR1 MYBBP1A PFKFB4 AJUBA HSPB2 CTNNB1 MRRF GNE POLDIP3 APEX1 DGAT1 ERO1B CLEC7A SLC25A27 CR1 NSDHL JUN CYP11B2 PNPLA2
SLC8A1 NPPA NUP214 SFTPA1 GLP1R KDR EXT2 TIGAR RNR2 PROX1 IGES C6orf89 MTRR CYP51A1 TRIM6 F10 LTA ISG20 IL5 C1QBP VAPB HMOX1 NRAS FTL NR3C1
MARCHF6 SDHD LDLR EIF4EBP2 STAT1 PRKCG ECE1 CXCR4 CRP IL6R BGN SCG2 SIRT6 LYVE1 MIR21 F7 FLOT2 ADAM9 MT-ATP6 FOXN3 PPP3CA VDR SLC2A1 CSGALNACT2 EGR1
GNA12 CS MMACHC MIR346 STAT3 MIR17 EIF3A IMPDH2 KCTD10 SLC24A2 TPO EZH2 MIR122 F2 APAF1 CASP14 SPARC TGFBR2 DBH MUC2 ADM HFE UBE2N TLR2 HNRNPK
CNR2 ASCL1 NAXE FER CAPN1 TBXA2R RPS19 SGMS2 FZD5 ANGPT1 PLA2G4A FTH1 STAT5B KLK3 ANGPTL4 HDAC3 KTN1 UBC CD163 WRAP53 MYEOV CREB1 DST POLB DUOX1
CDK9 SIRT7 FANCD2 NUDT5 SIRT3 MCM3 KCNH2 ST6GALNAC6 OAZ1 DSE EPAS1 DHX33 ABCB6 IGF1 RCAN1 TG DPP4 SERPINA1 TNF NR1H3 PTH ARC TAF1 CFH POSTN
SRC MIR181A2 PPIP5K1 PRNP PRSS3 BHMT FABP4 MLXIPL ACMSD KAT2A MAPK9 TFPI2 XPOT RBMS3 UBB RNASEL PRKRA MIR29B1 TICAM1 CFTR SUMO3 LIPA MT-CO2 POLL APOE
SERPINH1 EIF4G2 CREB3L2 PXN TPH2 ST3GAL4 IL1A CLU CIAO1 NAT14 PHEX ALB FOXO1 NAPEPLD CHAF1A INS PIKFYVE FEN1 CSNK2A1 ANXA2 MBOAT7 FUT9 CYSLTR2 FGFR4 FGB
NHLRC1 AZIN2 MMP13 EIF4G1 FBLN5 SPRN EDN1 IFNA2 GNLY DCT RFX5
